Transcription factor: L3MBTL3 (L3MBTL histone methyl-lysine binding protein 3)
Species: Homo sapiens
Database: ChEA3 tissue library, prostate
Content: genes co-expressed with the factor in samples of this tissue

Co-expressed genes (300):
SLC22A4, MTURN, CTC-250P20.2, TRGV8, XXBAC-BPG32J3.20, MGAM, OR2A4, AC005255.3, TRIM26BP, TRGV2, GNRHR, RP11-260N14.1, PA2G4P4, TRBV27, ADH1B, CCDC192, HCG9P5, TLR2, SNCA, TRIL, CALHM6, DEFB109A, ACYP2, XXBAC-BPG181B23.6, RP4-777O23.3,
HCG22, SH3BP5, SEPTIN7P6, MEF2C, PRSS51, ACVR2A, ADCY10P1, FGF7, ADH1A, RAB44, SMIM8, PCBP2P1, GPR146, ABCB1, HCG27, PLEKHG1, UBE2L4, RP11-815J4.6, KRT18P31, CCPG1, RPL23AP1, FBXL13, KIZ, EGFLAM, OSTN,
MTTP, SUGT1, TMEM139, CCDC146, ORC3, SPINK7, EIF4ENIF1, ZNF550, SAPCD1, RAB40A, LDB2, ANKRD6, CYP2G1P, RPL13P6, SPINK13, ZNF705A, ZNF705EP, RP11-212P7.1, BAALC, SPOPL, RP11-453E17.3, CD99P1, POLR1HASP, UBXN8, STPG2,
EIF2AK3, PRICKLE2, ZNF512, OR2A20P, FAM184A, CAPN3, AC114737.3, RP11-55J15.2, CREB1, RASA4DP, BMS1P2, CTD-2083E4.5, CASP8AP2, SMAD1, NUDT7, UHRF2P1, MGAM2, ADAD2, CLCP1, MED4, WRN, RP11-407P15.1, ASXL3, RP13-210D15.9, RP11-23J9.7,
SPATA20P1, ZNF839P1, TRPV2, ENPP7P4, NLRP3P1, DMBT1, ZNF518A, SUGT1P1, RP11-204M4.2, AC010547.9, MRPL42P4, KIAA0040, SMIM31, CTD-2666L21.1, OR2A9P, TMF1, TMEM247, BPIFB9P, OR2A1, BBOF1, BMS1P12, GS1-259H13.13, TCAF2P1, IFITM4P, TSSK1B,
ARSLP1, ZNF608, RP11-157L3.6, RPL23AP51, GS1-124K5.8, HOXA6, YTHDF3, ADH6, AC007228.8, RP4-614O4.11, RP11-119D9.4, CLDN34, CTD-2649C14.1, OR9K1P, SCAMP1, CTD-2285G11.1, RP11-402G3.5, RP13-33H18.1, RP11-236F9.2, IDSP1, REG3A, CCDC175, AP005242.1, DEFB109B, SAA2-SAA4,
RP11-303G3.6, SPDYE18, TRGV5, CDX1, RP11-166N6.3, RP13-210D15.4, TRGV1, PARP4P3, CADM3, LINC00674, SIGLEC6, RP11-605P22.1, RPSAP41, GPR79P, RP5-937E21.8, SNCAIP, RP11-477J21.2, RP1-172N19.1, RP11-536C10.20, RP11-433C9.3, CACNA2D3, RP11-295P9.13, ALPI, PARGP1, C3orf38,
GLUD1P6, AC025263.3, ACSM5P1, ADH1C, RP11-1223D19.1, RP11-481L19.3, DEFB109D, DEFB131A, PPP1R2P1, IGKJ2, AC004381.8, RP11-1221G12.2, XX-FW81066F1.2, RP11-15B24.3, RP11-192I24.1, AC055876.1, SIGLEC22P, CSH1, LDC1P, ENPP7P1, AC093063.2, RP11-697N18.3, CIBAR1, ANOS2P, MMP12,
TDH, CTD-2574D22.6, PFN1P3, RP11-586K12.13, WFIKKN2, RP11-756A22.7, KCNJ13, GS1-600G8.4, RP11-848G14.2, RP11-113C12.4, FDPSP7, RP11-506K19.1, PRIM2, RPL23AP2, ZNF337, DCP1A, SIRPB2, CTD-2547E10.6, RP13-228J13.10, RP11-343C2.7, RP11-382B18.5, HNRNPCP2, HSFY2, AF011889.5, RBMY2BP,
CELF6, CTB-161M19.2, FGF10, OR2A42, WEE2, RP11-403P17.5, CYP4A26P, CCDC33, TIAM2, RP1-37E16.12, TPTE2P5, LILRA4, CTD-2313N18.7, SLC6A21P, RP11-100G15.10, BMS1P21, MRAP, RP11-322E11.6, ANKRD18CP, OR6E1P, RP11-141C7.5, OR4A40P, RP1-172H20.4, RP11-342A23.1, RP11-536C10.12,
CHST4, OR8T1P, FAM74A3, RAB40AL, OR5BK1P, CTXND1, ATXN3L, CSH2, ZFP90, PPP1R2P4, ZNF267, HAPSTR1, AC073135.8, CICP6, IL21, RP11-403I13.4, INHCAP, TSTD3P, REP15, AC090774.2, HMBOX1, RP11-844P9.2, PKD1L3, FAM90A2P, GOLGA8M,
PGA5, KLF17P2, AC023908.1, RP11-64D22.5, RP4-809F18.1, RP11-474N8.9, RP11-727A23.8, OR5BT1P, PXT1, AC005779.2, ANKRD62P1, CHMP4A, CSPG4P5, RP11-98L5.5, IGKJ1, BMS1P7, FAM238A, GOLGA2P2Y, ANKFN1, MRPL35P3, GS1-114I9.3, RP11-23J9.6, EEF1DP2, NUP210P3, SUGT1P3
